Structure: Cpaap
Species: Caenorhabditis elegans
Database: Alliance of Genome Resources curated wild-type expression
Description: embryonic cell
Identifier: WBbt:0006594
Parent terms: is a embryonic cell

Genes expressed here (2):
- hlh-2 (Helix-loop-helix protein hlh-2): (Nematoda Life Stage, immunohistochemistry) PMID:9187144
- pal-1 (Homeobox protein pal-1): (Nematoda Life Stage, immunohistochemistry) PMID:11133155
